Transcription factor: PROP1 (PROP paired-like homeobox 1)
Species: Homo sapiens
Database: ChEA3 tissue library, circulatory
Content: genes co-expressed with the factor in samples of this tissue

Co-expressed genes (300):
AC011753.6, RP11-247C2.1, ZNF646P1, BNIP3P7, SOD1P2, VTI1BP3, SAP18P1, RP11-763B22.11, FCF1P6, RP11-719L21.1, AGGF1P5, TRBV27, RP11-160N1.8, AC006026.1, YBX1P9, RP11-90K18.1, RP11-216L13.16, RP11-655B23.1, AC010153.3, RP11-56H16.1, CNN2P6, UQCRFS1P2, AP000619.6, RP11-348M3.2, CHCHD3P3,
ALG1L5P, GAPDHP15, RP11-114M5.3, HMGB3P2, COTL1P2, AC002486.2, BTF3P12, RP11-266E8.2, CICP17, DNAJC19P1, ATP6V1E1P1, MED15P8, PHB1P11, RP4-718P11.1, ACTL9, CENPIP1, RP11-428G5.6, CDH12P4, MTND5P33, ARL5AP2, CTD-2266L18.1, AC109815.2, TRIM75, CTSLP6, OR4K12P,
RP11-438N5.2, RPP40P2, OR4N3P, RP11-334E6.2, CNN2P8, CTC-431G16.3, CUBNP1, OR1D4, UNC93B8, SUMO2P1, PDCL3P7, CTB-50L17.2, KRT8P1, MTCO3P40, PPIAP24, CCT5P2, CCND2P1, RP11-476M19.1, WWP1P1, RP11-125A15.3, CTD-2013N17.1, RP11-510I21.1, AC068137.13, RP11-77P16.1, PRPF19P1,
RP11-332P22.2, RP11-756D7.1, ARF4P4, FUNDC2P2, HNRNPH1P2, RP11-629O4.1, HMGB3P17, MAVS, RP11-310A13.2, RPS6P21, KRT8P21, OR11L1, EVX2, IGBP1P3, RP11-781E19.1, MTND4P1, HNRNPA1P47, IGKV3D-20, NDUFV3, CIAPIN1P, TBL1Y, CEBPZOS, SLC22A6, TSPY2, RP11-160K17.1,
RP11-407N17.2, RP1-228H13.2, STAG2, RP11-795A2.3, ANKRD66, RP11-646J21.7, AP006288.1, GU182351.6, FAM197Y1P, IGLV3-24, MRPL57P1, PHKG1P4, ELOCP11, ELOCP16, AC009965.1, MTCO1P43, RP3-406C18.1, RPSAP48, OR7E156P, TRMT112P4, RP11-386B1.1, TRAV28, AC008984.5, OR51A1P, ENPP7P13,
OR56A7P, GAPDHP53, GOLGA6L16P, RP11-347H15.6, RP5-892G5.2, CTD-3093B17.2, OR9Q2, IGHV4-55, MTND2P14, EIF5P2, UBL5P1, RPL21P9, TAAR4P, RP11-797H7.6, WASF5P, HNRNPA3P14, RP11-101E19.7, CETN1, GPR101, RP11-813B8.1, RP11-23F23.3, BANF1P3, PPP1R14BP2, IGHV3-47, OR5D3,
IGHV3-20, RP3-425C14.7, RP11-252C24.2, RP11-66C24.1, KRTAP10-13P, RP3-405J10.5, CABP2, FAM166AP9, RP11-235D19.2, DNASE1, TRDV2, KIR2DS2, RP11-568G20.2, SNRPGP11, RP11-707M1.9, KLF15, CTD-3020H12.3, PRR20FP, RP11-1292F20.1, RP11-165D20.1, RP11-19P22.3, RP11-296L20.1, RP11-441G8.1, RP11-529I21.2, TSPY14P,
TSPY25P, RP11-698E18.1, GU182351.10, AC011155.1, EIF4BP4, IGLV10-54, NEFMP1, RP11-536P16.3, CTD-2007N20.1, CTA-85E5.6, RFPL4AP3, LPAR4, IGLV4-60, MUC4, IGHV4-61, BBOX1, MIMS3P, MTCO1P9, OR51F2, HNRNPDP2, DPPA4, MTND4P14, IGHD3-9, RNF168, KRT8P9,
RP3-486D24.1, RP11-12D5.4, RP11-30P6.1, RP11-812E19.9, SLC5A4P1, AC006022.4, FABP5P14, CTD-2140B24.4, NKX2-8, AC092580.2, AK6P1, IGLV7-46, SERPINA13P, RP4-808O4.2, TRBV2, RP4-725K1.1, OR2G6, AC000111.5, RP11-561N12.8, CALM2P1, RP11-483E23.2, AC009299.4, AC005229.7, OR2A15P, PHB1P17,
REG1CP, AC012065.5, HEPACAM, OR4H6P, FOXP1, SALL1P1, OR6Y1, BKGD, RP11-316E14.2, DOCK7, OTX2, TPT1P12, CNGA2, RP4-569D19.5, CTC-281F24.2, RP3-509I19.6, RP11-128B16.5, MTND4P5, VDAC1P3, NDUFA5P10, CTD-2347I17.1, KRTAP10-9, MAFF, ADAM6, RPL26P9,
AC005722.4, RP11-589F5.4, RP11-748L13.7, RPL7AP6, GCOM1, TPH1, NPAP1P4, E2F6P3, DPP3P1, KMT5AP1, NDUFS5P1, FAM184B, PDE11A, RP11-358N4.3, RPL19P20, IGHV3-7, ST13P2, RPSAP51, TPT1P11, NUCKS1P1, DSCAML1, RP11-345F18.1, TPRX2, PSMD7P1, IGLV1-40,
RPL9P7, RPSAP71, PDHA1P1, RP11-205M3.1, CTD-2324A24.2, RPL7AP33, RP11-157D18.2, OR7E163P, IGFN1, RP11-215D10.1, BX072566.1, RAB11AP1, SPG7, MTATP6P20, PARD6B, MORF4L1P1, OR6N1, Z95114.7, CTD-2313J17.3, DDX18P6, MTND4LP11, FEM1AP4, CACNA1D, AC079807.3, AC009414.1
